ABalppppapap
Caenorhabditis elegans, Alliance of Genome Resources curated wild-type expression

embryonic cell

Identifier: WBbt:0006462
Parent terms: is a apoptotic cell; is a embryonic cell

Genes expressed here (2):
- egl-18 (Putative transcription factor egl-18): (Nematoda Life Stage, in situ reporter) PMID:11532911
- elt-6 (Transcription factor elt-6): (Nematoda Life Stage, in situ reporter) PMID:11532911
